Organism: Homo sapiens
Source: Gene Ontology annotations (part 1 of 2)
Aspect: biological process
Further genes annotated only to more specific terms: 695
Evidence codes: IBA biological aspect of ancestor; IDA direct assay; IEA electronic annotation; IMP mutant phenotype; ISS sequence or structural similarity; NAS non-traceable author statement; TAS traceable author statement

Genes annotated directly (388):
- ZNF217: involved in, IDA PMID:16940172
- MTA3: involved in, IMP PMID:15454082; NAS PMID:22560079
- ZFPM2: involved in, IDA PMID:20206639
- CTCF: involved in, IDA PMID:18413740; IDA PMID:8649389
- ERN2: involved in, IMP PMID:11175748
- SMARCA4: involved in, IDA PMID:12065415; IMP PMID:18487222
- CITED2: involved in, IDA PMID:15051727; IMP PMID:9887100
- RARA: involved in, IDA PMID:20080953
- GFI1: involved in, IDA PMID:12874834
- TFAP2A: involved in, IDA (has input CRX) PMID:20607706; IMP (has input NR4A1) PMID:31146003
- CTNNB1: involved in, IMP PMID:19653274
- SP100: involved in, IMP PMID:9636146; IDA PMID:9636147
- SKP1 (S-phase kinase associated protein 1): involved in, NAS PMID:22325352
- CBX5: involved in, IMP PMID:9636146; IDA PMID:9636147; IMP PMID:9636147
- TCF7L2: involved in, IDA PMID:15525634; IMP PMID:16532032
- NKRF: involved in, IDA PMID:10562553
- EID2B: involved in, IDA (has input UniProtKB:P10085) PMID:15970276; IBA
- THAP7: involved in, IDA PMID:17577209
- ATF7IP: involved in, IDA PMID:12665582
- IFNA2: involved in, IDA PMID:20554961
- ZHX1: involved in, IDA PMID:12237128
- CRY2: involved in, IDA PMID:12397359; ISS; IBA; IEA
- CBX7 (chromobox 7): involved in, NAS PMID:34680880
- ZKSCAN3: involved in, IDA PMID:23434374
- NACC2: involved in, IDA PMID:22926524; ISS; IEA
- RYBP: involved in, NAS PMID:22325352
- NAB1: involved in, NAS PMID:8668170; IEA
- CSF2: involved in, IDA (has input VTCN1) PMID:16606666
- WT1: involved in, IDA PMID:12802290; IDA PMID:1332065; IDA PMID:14701728; IDA PMID:19050011; 5 more
- CITED1: involved in, IDA PMID:11581164; ISS
- BTAF1 (B-TFIID TATA-box binding protein associated factor 1): involved in, IDA PMID:9488487
- CALCA: involved in, IDA PMID:11014233
- GCLC: involved in, IDA PMID:10439045
- ID4: involved in, IDA PMID:11136250; IEA
- NKAP: involved in, IDA PMID:19409814; IBA
- TBX2: involved in, IDA PMID:10468588; IDA (has input CDKN2A; part of negative regulation of cellular senescence) PMID:11062467; IDA PMID:11111039; IDA PMID:29726930
- MTERF3: involved in, IMP PMID:17662942; IBA; IEA
- NR0B1 (nuclear receptor subfamily 0 group B member 1): involved in, IDA PMID:7990953; IDA PMID:9384387
- ZNF639: involved in, IDA PMID:16182284; IBA
- SNX6: involved in, IDA PMID:11279102; IDA PMID:20830743
- ZHX2: involved in, IDA PMID:12741956
- TCEAL7: involved in, IDA PMID:18806825
- ZMYM2: involved in, IDA PMID:32891193
- ZNF224 (zinc finger protein 224): involved in, IDA PMID:20587513
- CDK5R1: involved in, IMP PMID:20357208
- PHB2: involved in, IDA PMID:10359819; IEA
- HMGA2: involved in, IMP PMID:16901784; IDA PMID:18832382
- PRICKLE1: involved in, IDA PMID:17030191
- ID3: involved in, IDA PMID:14627819; IEA
- JUN: involved in, IDA PMID:2833704
- QARS1: involved in, IDA PMID:11096076
- SFMBT1: involved in, IMP PMID:17599839; IMP PMID:23349461; IDA PMID:23592795; IBA
- L3MBTL2: involved in, NAS PMID:22325352; IBA
- SFRP2: involved in, IDA PMID:19095296
- TRIB3: involved in, IMP PMID:15775988
- HIC2: involved in, NAS PMID:11554746
- TP53: involved in, NAS PMID:16492744; IMP PMID:23629966; IDA PMID:24051492; IDA PMID:9271120; 1 more
- TIMELESS: involved in, IDA PMID:9856465
- ZNF219: involved in, IDA PMID:14621294
- ZNF281: involved in, IMP PMID:10448078; IDA PMID:12771217
- NKX3-1: involved in, IMP (has input KLK3) PMID:18360715; IDA PMID:18794125; IMP (has input VEGFC) PMID:18974119
- BMP7: involved in, IDA (has input HYAL1; has input HYAL2) PMID:15100360
- SET: involved in, IDA PMID:19343227
- SMARCE1: involved in, IDA PMID:12192000; IBA
- CBX3: involved in, IMP PMID:17540172; IDA PMID:9636147; IMP PMID:9636147
- ZNF253: involved in, NAS PMID:10585455
- DEPDC1: involved in, IDA PMID:20587513; IBA
- CALR: involved in, IDA PMID:8107809
- NR1D1: involved in, IDA PMID:15761026; IMP PMID:18006707; IDA PMID:20070857; IMP PMID:21628546; 2 more
- PAX9 (paired box 9): involved in, IDA PMID:12657635
- ZNF827 (zinc finger protein 827): involved in, IMP PMID:33174841
- RBL1: involved in, NAS PMID:23842645
- EPC1 (enhancer of polycomb 1): involved in, IDA PMID:10976108
- HDAC1: involved in, IMP (has input SERPINB5) PMID:18247378; IMP (has input VEGFC) PMID:18974119; NAS PMID:22560079; NAS PMID:32101746; 1 more
- MLX: involved in, IDA PMID:11230181
- PA2G4: acts upstream of or within, IDA PMID:15073182
- TLE2: involved in, IDA PMID:19460168
- DKK3: involved in, IDA PMID:16981135
- XRCC5: involved in, IMP PMID:8621488
- KDM2B: involved in, NAS PMID:22325352
- HNRNPL: involved in, IMP PMID:33174841
- HDAC10: involved in, IDA PMID:11726666; IDA PMID:11861901
- UBE2I: involved in, IDA PMID:16631117
- NCOR2: involved in, IMP PMID:20812024
- CHD4: involved in, NAS PMID:22560079
- LDB1: involved in, IDA PMID:10767331
- DDIT3: involved in, IDA PMID:18940792; IEA
- TWIST1: involved in, IDA PMID:25981568; ISS; IEA
- SPI1: involved in, IDA PMID:20139074; ISS (happens during pro-T cell differentiation); IEA
- PRMT6: involved in, IDA PMID:18079182
- PAX2: involved in, IMP PMID:19118900
- CNOT7: involved in, IMP PMID:23386060
- MBD3: involved in, NAS PMID:22560079
- SPINDOC: involved in, IDA PMID:29061846; IBA; IEA
- ZNF425: involved in, IDA PMID:21266108
- HDAC2: involved in, NAS PMID:22560079; NAS PMID:32101746
- MBD1: involved in, NAS PMID:10454587
- ARID5A: involved in, TAS PMID:15640446
- TBX22 (T-box transcription factor 22): involved in, IDA PMID:17846996
- NFIL3: involved in, IDA PMID:1620116; ISS; IEA
- REST: involved in, IDA PMID:10449787; IDA PMID:10734093; IDA PMID:11741002; IDA PMID:11779185; 8 more
- ELF2: involved in, IDA PMID:14970218
- PDCD4: involved in, IDA PMID:16357133; IEA; ISS
- KDM8: involved in, IMP PMID:30500822; IBA
- EZH2 (enhancer of zeste 2 polycomb repressive complex 2 subunit): involved in, IMP PMID:16179254; IDA (part of heterochromatin formation) PMID:26581166; IBA
- SNW1 (SNW domain containing 1): acts upstream of or within, IDA PMID:15878163 | involved in, IDA PMID:10713164
- BAP1: involved in, IDA PMID:25451922
- RSF1: involved in, IDA PMID:11944984
- PTPRK: involved in, IDA PMID:18276111
- STRN3: involved in, IDA PMID:11570823; IEA
- FOXL2: involved in, IDA PMID:19744555
- RBBP4: involved in, NAS PMID:22560079; NAS PMID:23842645
- HOXA7: involved in, IDA PMID:11435435
- ZBTB16: acts upstream of or within, IDA PMID:12802276 | involved in, IDA PMID:24359566; NAS PMID:9294197
- YWHAQ (tyrosine 3-monooxygenase/tryptophan 5-monooxygenase activation protein theta): involved in, IDA PMID:15163635
- KCTD1: involved in, IDA PMID:19115315; IBA
- ZNF256: involved in, IDA PMID:18060868; IEA
- TFDP2: involved in, IDA PMID:20176812; NAS PMID:23842645
- FOXO1: involved in, ISS PMID:22510882
- RBL2: involved in, NAS PMID:23842645
- BCOR: involved in, IDA PMID:10898795; IMP PMID:15878880; NAS PMID:22325352
- CDK5: involved in, IMP PMID:20357208
- FOXP3: involved in, IDA PMID:11483607; IDA PMID:16920951; IDA PMID:17360565; IMP PMID:21458306; 3 more
- DAB2IP (DAB2 interacting protein): involved in, IMP PMID:20080667
- NDUFA13: involved in, IDA PMID:12867595
- POU2F1: acts upstream of or within, IDA PMID:11891224 | involved in, IDA PMID:11997177
- PML: involved in, IDA PMID:11259576; IDA PMID:22002537; IDA PMID:7935403; IDA PMID:9448006
- HES1: involved in, IDA PMID:12535671; IEA
- GATA3: involved in, IMP PMID:19674970
- PFDN5: involved in, IMP PMID:18281035
- SALL1 (spalt like transcription factor 1): involved in, IDA PMID:16443351
- RUNX1T1: involved in, IDA PMID:23251453; IEA; IBA
- PHB1: involved in, IDA PMID:12065415; IDA PMID:12566959; IMP PMID:18487222
- NACC1: involved in, IMP PMID:17804717; IEA
- GMNN: involved in, IDA PMID:16924111; IBA; IEA
- IFNL1: involved in, IDA PMID:19346497
- TLE5: involved in, IDA PMID:19460168
- ZBTB38: involved in, IDA PMID:16354688; IDA PMID:24726359
- GLI3: involved in, IDA PMID:12435627; IDA PMID:16254602; IDA PMID:19084012
- SHC1 (SHC adaptor protein 1): involved in, IMP PMID:20624904
- HMBOX1: involved in, IDA PMID:19757162
- PRDM11: involved in, IMP (has input FOS; has input JUN; has input VAV3) PMID:25499759
- ARID5B: involved in, TAS PMID:15640446
- CREBZF: involved in, IMP PMID:15705566
- TNF: involved in, IDA PMID:16895791; IDA PMID:17350185
- FOXN3: involved in, IDA PMID:16102918
- HMX1: involved in, IMP PMID:10206974; IBA; IEA
- CCDC85B: involved in, IDA PMID:17014843; IBA; IEA
- CREB3L1: involved in, IDA (has input FGFBP1; occurs in endothelial cell of umbilical vein) PMID:27121396
- RNF2: involved in, NAS PMID:22325352; NAS PMID:34680880
- KAT6B (lysine acetyltransferase 6B): involved in, IDA PMID:10497217
- LIN52: involved in, NAS PMID:23842645
- GAS6: involved in, IDA (has input CDKN1B) PMID:18680538
- PCGF6: involved in, NAS PMID:22325352; IDA PMID:8521824; IEA
- CBY1: involved in, IDA PMID:12712206
- TBR1: involved in, IDA PMID:25232744
- WWP2 (WW domain containing E3 ubiquitin protein ligase 2): involved in, IEA; ISS PMID:15047715
- TFAP2B: involved in, IDA (has input CRX) PMID:20607706
- CD38: involved in, IMP PMID:17875758
- TNP1: involved in, IDA PMID:12743712
- FOXP2: involved in, IDA PMID:18987363; IDA PMID:25027557; NAS PMID:25027557
- ENO1 (enolase 1): involved in, IDA PMID:10082554; IMP PMID:10681589; IDA PMID:11134351
- BMP2 (bone morphogenetic protein 2): involved in, IDA PMID:15254224
- HDAC3: involved in, IMP PMID:16924111; IEA
- RCOR2: involved in, NAS PMID:32101746; IBA
- ZNF703: involved in, IMP PMID:21337521; IBA; IEA
- PARP1: involved in, ISS (part of negative regulation of adipose tissue development)
- MYB: involved in, IMP PMID:20531406
- PDGFB: involved in, IDA (has input ACTA2) PMID:25089138; IDA (has input TAGLN) PMID:25089138
- SFRP1: involved in, IDA PMID:10660608; IMP PMID:16532032; IDA PMID:19095296; IDA PMID:19277043; 1 more
- L3MBTL1: involved in, IMP PMID:12588862; IDA PMID:17540172; IMP PMID:17540172; IDA PMID:18474616; 1 more
- TBX3: involved in, IDA PMID:10468588; IDA PMID:11689487
- HDAC9: involved in, IDA PMID:10655483; IDA PMID:11535832
- EED: involved in, NAS PMID:9584199
- FOXM1: involved in, IMP PMID:20531406
- HNF4A: involved in, IDA PMID:30530698
- PHF12 (PHD finger protein 12): involved in, IDA PMID:11390640; IEA
- IFI16: involved in, IDA PMID:9642285
- ASCL1: involved in, IDA (has input PCSK6) PMID:11736660
- ATF5: involved in, IDA PMID:22528486
- ZC3H8: involved in, IDA PMID:12077251; IEA; ISS
- CBX4: involved in, IDA PMID:18567530; NAS PMID:34680880; IEA
- ZNF24: involved in, IDA PMID:10585455; IDA PMID:12801647
- EID1: involved in, IDA PMID:11073990; IBA
- ZNF12: involved in, IDA PMID:16806083; IEA
- SUMO4: involved in, IDA PMID:15247916; IDA (has input transcription factor AP-1 complex) PMID:16236267
- PROX1: involved in, IDA PMID:15143342; IDA PMID:15205472; IMP PMID:16488887; IMP PMID:23723244; 1 more
- FOXP1: involved in, IDA PMID:20950788; NAS PMID:25027557; IMP PMID:26647308
- IRF1: involved in, IMP PMID:18084608; IMP PMID:22200613; IEA
- ZGPAT: involved in, IDA PMID:19644445
- HDAC6: involved in, ISS PMID:11861901
- CHD3: involved in, NAS PMID:22560079
- SPEN: involved in, IDA PMID:16129689
- KDM1A: involved in, NAS PMID:32101746
- RLIM: involved in, NAS PMID:11013082
- MEN1: involved in, IDA PMID:12226747
- PPM1F: involved in, IMP (has input SRF) PMID:20016286
- HMGB2: involved in, IDA PMID:9636147
- CHD8: involved in, IMP PMID:18378692; IBA; IEA
- TAF7 (TATA-box binding protein associated factor 7): involved in, IDA PMID:11592977; IDA PMID:16407123; IDA PMID:18391197
- PHC1: involved in, NAS PMID:34680880; IBA
- ZMYND11: involved in, TAS PMID:7621829; IEA
- HEY2: involved in, IDA PMID:12535671; IDA PMID:15485867; IEA
- MECOM: involved in, IDA PMID:10856240; IDA PMID:11568182; IEA
- DACH1: involved in, IMP PMID:21750150
- RUNX2: involved in, IDA PMID:11965546; IEA
- ZNF282 (zinc finger protein 282): involved in, TAS PMID:9396811
- BCL6 (BCL6 transcription repressor): involved in, IMP PMID:15577913; NAS PMID:9135990
- SUV39H1 (SUV39H1 histone lysine methyltransferase): involved in, IMP PMID:18485871; ISS; IEA
- PRDM5 (PR/SET domain 5): involved in, IDA PMID:17636019; IBA
- ZNF438: involved in, IDA PMID:17669267
- HNRNPK: involved in, IMP PMID:33174841
- LBH: involved in, IDA PMID:20587334
- ZNF397: involved in, IDA PMID:12801647
- HDAC5: involved in, TAS PMID:12711221
- CCAR2: involved in, IMP PMID:20074560; IDA PMID:20160719; IMP PMID:25661920
- KAT6A: involved in, IDA PMID:11742995
- KDM5B: involved in, IDA PMID:12657635; IEA
- E2F6: involved in, NAS PMID:22325352
- BEND5: involved in, IDA PMID:23468431; IEA; IBA
- E2F5: involved in, NAS PMID:23842645
- RELA: involved in, IDA PMID:17350185
- TRAF6: involved in, IMP PMID:18093978
- WNT4: involved in, IMP PMID:12949260; ISS; IEA
- BASP1 (brain abundant membrane attached signal protein 1): involved in, IMP PMID:14701728; IDA PMID:19050011; IBA
- LIN54: involved in, NAS PMID:23842645
- L3MBTL3: involved in, IMP PMID:29030483; IBA
- TSHZ3: involved in, IDA PMID:19343227
- MBD2: involved in, NAS PMID:10441743
- IFNG: involved in, IDA PMID:23629966
- LIN9: involved in, NAS PMID:23842645
- IKZF4: involved in, TAS PMID:10978333
- TRIM28: involved in, IDA PMID:9016654; IBA; IEA
- ELF3: involved in, IDA PMID:10773884
- FOXG1: involved in, IDA PMID:12657635
- E2F1: involved in, IDA PMID:20176812
- E2F4: involved in, NAS PMID:23842645
- PHC2: involved in, NAS PMID:34680880; IBA
- GATAD2A: involved in, IDA PMID:12183469; NAS PMID:22560079
- HHEX: involved in, IDA PMID:10871399; IDA PMID:15016828
- DMAP1: involved in, NAS PMID:10888872; IEA
- KMT5A: involved in, IDA PMID:18474616
- HEYL: involved in, IDA PMID:15485867; IDA PMID:21454491; IEA
- ZNF746: involved in, IDA PMID:21376232; IMP PMID:31856708
- ZBTB7A: involved in, IDA PMID:12004059; IMP PMID:20812024; IMP PMID:25514493; IEA; 1 more
- PCGF1: involved in, NAS PMID:22325352
- CIPC: involved in, IEA; ISS; IBA
- NRG1: acts upstream of or within, IDA PMID:15073182
- MAX: involved in, NAS PMID:22325352
- SIX3: involved in, IDA PMID:18791198
- BRMS1: involved in, IDA PMID:20830743
- ZNF396: involved in, IDA PMID:12801647; IEA
- RB1: involved in, IDA PMID:10783144; IDA PMID:12065415; IMP PMID:17540172; TAS PMID:19149898; 1 more
- ESX1: involved in, IDA PMID:15897875
- CRYAB: involved in, IDA PMID:20587334
- XCL1: involved in, IDA PMID:10887101
- BMP4: involved in, IDA PMID:12631064
- TSC22D4: involved in, NAS PMID:10488076
- BCL3: involved in, IDA PMID:16306601
- TLE1 (TLE family member 1, transcriptional corepressor): involved in, IDA PMID:9751710
- ZNF174: involved in, IDA PMID:7673192
- LIMD1: involved in, IDA PMID:15542589; IMP PMID:22286099; IBA
- THRA: involved in, IDA PMID:8710870
- XRCC6 (X-ray repair cross complementing 6): involved in, IMP PMID:8621488
- KAT8: involved in, IDA PMID:11742995
- LOXL2: involved in, IDA PMID:16096638
- HSPA8: involved in, IDA PMID:10722728
- RBPJ (recombination signal binding protein for immunoglobulin kappa J region): involved in, IDA PMID:10713164
- SUDS3: involved in, IEA; ISS PMID:11909966
- YAF2 (YY1 associated factor 2): involved in, IDA PMID:12706874; NAS PMID:22325352
- PEX14: involved in, IDA PMID:11863372
- MTA1: involved in, NAS PMID:22560079
- CBFA2T3: involved in, IMP PMID:23251453; IDA PMID:23840896; IDA PMID:25974097; IEA; 1 more
- ZBTB14: involved in, IMP PMID:17714511; IEA
- MDM4: involved in, NAS PMID:16492744; IDA PMID:9271120; IBA
- GZF1: involved in, IDA PMID:16049025
- SP3: involved in, IMP PMID:20091743; NAS PMID:9278495; IEA
- RFX3: involved in, IDA PMID:12411430
- DEAF1: involved in, IDA PMID:24726472
- TGFB1: involved in, IDA PMID:15702480; IDA PMID:18832382
- RBAK: involved in, TAS PMID:10702291; IEA
- HEXIM2: involved in, IDA PMID:15713662
- BCL7A: involved in, NAS PMID:15897551
- BMI1: involved in, NAS PMID:22325352; NAS PMID:34680880
- TFAP4: involved in, IDA PMID:16924111; IMP PMID:18818310; IDA PMID:19505873; IDA PMID:9931457; 1 more
- ZNF658: involved in, IMP PMID:25582195; IEA
- SMAD2: involved in, IMP PMID:14555988
- UIMC1: involved in, IDA PMID:12080054
- EREG: involved in, IDA PMID:14581411
- MLXIPL: involved in, IEA; ISS PMID:11230181
- MTA2: involved in, NAS PMID:22560079; IEA
- NKX2-5: involved in, ISS PMID:8900537
- GATAD2B: involved in, NAS PMID:22560079
- MDM2: involved in, IMP PMID:16479015; IMP PMID:25417702; IDA PMID:9271120; IEA
- WNT5A: involved in, IDA PMID:19277043
- NR1I2: acts upstream of or within, IDA PMID:11891224
- CBX2: involved in, NAS PMID:34680880
- FOXK1: involved in, IDA PMID:17670796; IDA PMID:25402684; IEA
- SMURF2: involved in, NAS PMID:11016919
- SMARCC2: involved in, IDA PMID:12192000
- ZNF148 (zinc finger protein 148): involved in, IDA PMID:12771217
- IL4 (interleukin 4): involved in, IDA (has input VTCN1) PMID:16606666; IDA PMID:18579517
- RRP8: involved in, IMP PMID:18485871
- LOXL3: involved in, IDA PMID:16096638
- RBFOX2: involved in, IDA PMID:11875103
- BRD7: involved in, IDA PMID:16265664
- PRDM16: involved in, IDA PMID:12816872; ISS; IEA
- NR1D2: involved in, IDA PMID:17892483; IDA PMID:17996965; IEA
- RPS6KA5: involved in, IDA PMID:15010469
- LIN37: involved in, NAS PMID:23842645
- RING1: involved in, NAS PMID:22325352; NAS PMID:34680880; IDA PMID:9199346; IBA; 1 more

GO term: negative regulation of DNA-templated transcription
Any process that stops, prevents, or reduces the frequency, rate or extent of cellular DNA-templated transcription.
Identifier: GO:0045892
Synonyms: down regulation of transcription, DNA-dependent; down-regulation of transcription, DNA-dependent; downregulation of transcription, DNA-dependent; negative regulation of cellular transcription, DNA-dependent; negative regulation of transcription, DNA-dependent; negative regulation of transcription, DNA-templated
Parent terms: is a regulation of DNA-templated transcription; is a negative regulation of RNA biosynthetic process
Regulates: negatively regulates DNA-templated transcription
Child terms with annotated genes: negative regulation of transcription by RNA polymerase II (953); negative regulation of transcription by RNA polymerase I (9); negative regulation of transcription by RNA polymerase III (4); negative regulation of DNA-templated transcription, elongation (25); negative regulation of termination of DNA-templated transcription (2); negative regulation of lncRNA transcription (2); negative regulation of miRNA transcription (27); negative regulation of DNA-templated transcription initiation (14)
